Vacuolar-type proton ATPase catalytic A (v-ATPase-A)
Therapeutic Target Database, literature-reported target

Gene: ATP6V1A
Synonyms: Vacuolar proton pump subunit alpha; Vacuolar ATPase isoform VA68; VPP2; V-ATPase subunit A; V-ATPase 69 kDa subunit; ATP6V1A1; ATP6V1A; ATP6A1
Class: Acid anhydrides hydrolase
EC number: EC 7.1.2.2
Function: Catalytic subunit of the peripheral V1 complex of vacuolar ATPase. V-ATPase vacuolar ATPase is responsible for acidifying a variety of intracellular compartments in eukaryotic cells.

Drugs by highest clinical status
Preclinical: Cruentaren (inhibitor)
